Organism: Homo sapiens
Source: Human Phenotype Ontology gene annotations

Genes with this phenotype in their diseases (3):
- GP1BA: Bernard-Soulier syndrome (ORPHA:274, very frequent)
- GP1BB: Bernard-Soulier syndrome (ORPHA:274, very frequent)
- GP9: Bernard-Soulier syndrome (ORPHA:274, very frequent)

Phenotype: Decreased platelet glycoprotein Ib-IX-V
Decreased cell membrane concentration of the glycoprotein complex Ib-IX-V.
Identifier: HP:0011879
Parent terms: is a Abnormal platelet membrane protein expression
